ZNF717 (zinc finger protein 717)
Homo sapiens, ChEA3 tissue library, all tissues

Content: genes co-expressed with the factor in samples of this tissue

Co-expressed genes (300):
IP6K3, PRPF18, ZNF106, GFM2, CAV3, UBE2V1, PSKH1, RP3-395C13.1, FOXJ2, N4BP2L1, CAPZA2, BMS1P3, ABCD3, SEPTIN8, CCDC87, BCKDHB, PLSCR4, HTR6, NSRP1, LRRC70, RPS14P4, ESRRAP2, FBXO8, ALDH1B1, CTD-2544L4.1,
DIABLO, ERVK3-1, MCFD2, RPP30, SPATA6L, KLHL9, OCM, HACE1, EIF3M, RP11-49K24.6, RAD17P1, ST13P4, DDHD1, VASH2, CCDC73, MBLAC2, IBTK, NAB1, RP11-407P18.1, TMA16, SLC25A38, GAPDHP27, ZSCAN1, ANXA2P2, ST13P21,
ATP8B4, SRSF11, ZNF280D, CUTA, PRDM5, AL355480.3, RAD17, MYL11, TTC9, EYS, KRT18P63, FLRT3, ST13P19, FCHSD2, CALML4, RPL5P18, HACD1, ST13P5, AGAP10P, CCDC169, OR2A9P, HLA-L, ZNF670-ZNF695, PALMD, TMA16P1,
HSPB3, IGFL4, RAB11FIP2, SENP6, VPS26BP1, FHOD3, CFAP58, ACTC1, MAN2A1, DYNAP, CMTM8, RPL21P109, ST13P18, GUSBP3, ADNP, FAM216A, ANOS2P, STRN3, CFAP97, POTEC, EIF2A, C1orf50, B4GALNT2, ACOT11, MPP7,
LDHAP5, SCML2, ANTXR2, AC083873.4, HOOK1, MBL1P, CASP3, TIGD1, CYB5R5, INTU, AKR1B15, SEPTIN7P1, RP11-366L18.1, ST13, ERVW-1, LONRF3, PIGFP1, AP000797.2, CERKL, PIAS1, RPS4XP16, CFAP69, BX004987.1, SAMD13, UBTFL11,
ZNF655, SKINT1L, BBX, FGFR1OP2, RP1-223H12.5, KCNV1, KLF5, USP42, OLA1P3, ACVR1, COX6A2, FAM228B, CMSS1, RP11-532L16.1, AL023806.1, COPS5, TEKT4P2, AP002962.1, ZNF285, ZC3H11D, TMC2, AGAP9, AKIRIN2, CCDC122, ZNF626,
TEX9, POU5F2, WTIP, CTRL, ANKLE1, CEP43, FBXO15, ZNF37A, ANAPC13, SCLY, CCT6A2P, SPOP, FRK, FRG1HP, MSTN, AP000361.2, LDHA, POLR3D, CTC-451P13.1, ROCK1P1, ZNF99, CCDC125, ASB3, PGBD2, RP11-124L9.1,
LINC02898, GTF2IP7, RPAP2, HTN1, LRRC74B, CLN5, AC008072.1, HMBOX1, MPV17L, SCART1, ZNF471, MCMDC2, RPS3AP33, RP11-568K15.1, MTRFR, DPY19L2, RP11-438L7.3, AC078899.1, NDUFB4P11, APOL4, MEF2C, KRT18P41, RP11-1023L17.1, RP11-646I6.3, CTA-85E5.6,
AOPEP, RP11-43F13.1, TPH2, RP4-635E18.9, ZNF585A, PCDHGA8, FAM47E, APTX, PRDM7, NOPCHAP1, OTUD4, VWDE, NXNL2, TMEM182, MYOG, RP11-798K23.5, ZNF542P, EFCAB3, SMAD3, NUBP2, INO80C, CTD-2554C21.1, RP11-118H4.1, LINC00680, FER1L5,
UTS2B, TTC34, SLC13A3, PNPLA4, CD164, AL162151.3, OGT, ABCA9, FGD4, HNRNPA1P41, TMUB2, XRCC2, TRIM72, BLACE, SPTLC3, NAALADL2, ZNF543, UNC80, RPS3AP5, PDE7A, PIGP, CAPS2, RP11-10O17.1, RP11-1016B18.1, CECR7,
CLCC1, ZNF382, FGGY, ANKRD20A5P, TUBGCP6, ZNF767P, ZNF221, SREK1, ACYP1, RP1-217P22.2, USP49, RP5-1021I20.4, ARHGAP17, DENND6A, TTC7B, CYB5R4, ZNF814, FOXD4L5, GAPT, EPPIN, ANKRD20A3P, C4orf17, REXO1L1P, ARHGAP28, RP11-124L9.2,
RP11-536C10.3, FAM241A, PGGT1B, KLF8, COX17, TCAF2, RP11-490G8.1, RP11-927P21.7, NAIP, REV3L, RP4-725G10.3, CHD9, DNM1P51, SETMAR, RP11-453N18.1, SNTB1, PARGP1, STK33, RP11-680L20.1, TOGARAM2, NOCT, N4BP2L2, RP11-29H23.5, ZSCAN30, POLD3
